Set: Heart-L2-Monocyte/cDC
Species: Homo sapiens
Database: Enrichr library Azimuth 2023
Set type: marker genes of a cell type
Resource: https://azimuth.hubmapconsortium.org/

Genes (9):
- ADAM28 (ADAM metallopeptidase domain 28)
- CD163 (CD163 molecule)
- FLT3 (fms related receptor tyrosine kinase 3)
- FMN1 (formin 1)
- ITGAX (integrin subunit alpha X)
- MSR1 (macrophage scavenger receptor 1)
- RBM47 (RNA binding motif protein 47)
- S100A9 (S100 calcium binding protein A9)
- SLC11A1 (solute carrier family 11 member 1)
